OB outer plexiform layer
Mus musculus, Enrichr library Allen Brain Atlas

Set type: genes expressed above or below the brain average in a brain structure
Resource: http://www.brain-map.org/

Up-regulated or higher (301):
Abca1, Abcd3, Abl2, Ablim3, Acvr2b, Adamts18, Adamts19, Adamts5, Adcy8, Adgrf4, Adhfe1, Adra1a, Agbl2, Agbl5, Akap13, Alk, Alx3, Ampd2, Ankdd1b, Ankrd23, Ankrd34c, Ankrd45, Ano4, Apold1, Aqp7,
Art1, Arx, Bace2, Bard1, C11ORF96, C14ORF180, C15ORF27, C21ORF91, Cacng5, Capn6, Carmil1, Cask, Casp2, Ccdc134, Ccin, Ccl11, Ccl24, Ccn2, Ccr3, Cd300a, Cdcp1, Cdh4, Cdhr1, Cdhr5, Cdkn1a,
Cdkn1b, Ceacam1, Ces5a, Chd1, Chml, Chsy1, Cimap1c, Cldn5, Cldn7, Cln6, Ccr4, Cnpy1, Col24a1, Cpa6, Crisp2, Csdc2, Csn2, Ctbp2, Ctdsp1, CXORF23, CXORF66, Ahrr, Cyp20a1, CYP2J2, Dact1,
Dcx, Decr1, Dennd2b, Deptor, Derl3, Hrh2, Disp3, Dkk4, Dll1, Dlx2, Dlx6, Dmbx1, Dmrtc2, Dock10, Dock7, Dpys, Egf, Ell3, Eomes, Fabp7, Fam135a, Fam184a, Fam20c, Fbln2, Fbxl7,
Fbxo30, Fcgr2b, Fgf8, Filip1l, Fn1, Fosb, Foxf1, Frzb, Fstl5, Furin, Galnt4, Garin2, Gcnt1, Gdpd4, Gjd2, Gli3, Gnai3, Gng4, Golga4, Gpr139, Gpr61, Gpsm1, Gstcd, Hbp1, Hey2,
Heyl, Hgd, Hmgxb4, Hspb3, Hycc1, Ift140, Igf1, Il13ra2, Il17d, Il1b, Il1rn, Inhba, Insyn2a, Islr, Itga6, Itgam, Kank3, Kcnb2, Kctd21, Kifc3, Kitl, Krt14, Lama3, Lancl3, Lcat,
Lgr4, Lgr5, Lgr6, Lhfpl3, Lix1, Lman1, Lonrf3, Lrch2, Lrp4, Lrrc1, Lrrc55, Ltbp2, Ly86, Map3k1, Med11, Mitf, Mmd2, Mmp25, Mpeg1, Mrgprg, Mtor, Myorg, Nav1, Nipbl, Nlrp9b,
Nmb, Npffr2, Nphp1, Npr1, Nrarp, Nrtn, Ntn4, Nudt16, Omp, Opn1mw, Or10p1, Or10w1, Osr2, Otop2, P2rx3, Pacsin2, Patl1, Pax6, Pbx3, Pcbp3, Pcdh18, Pcdhb5, Pcdhga9, Pde1c, Phf2,
Phf6, Pitpnm3, Pkn2, Pknox1, Plekha2, Plin2, Plxna3, Pnrc2, Ppfibp1, Ppm1j, Ppp3cc, Prdm14, Prim1, Prkg2, Prokr2, Prss36, Prss45, Prune2, Pygl, Rac2, Rapsn, Rasa2, Rasa4, Raver2, Retn,
Rgr, Rhobtb3, Rnf183, Robo4, Rrh, Rspo3, Sack1b, Sall1, Sall3, Sash1, Scgn, Scn10a, Scyl2, Sdr42e1, Sebox, Selp, Sema3c, Sema3d, Sema6c, Slc16a8, Slc22a3, Slc25a21, Slc2a4, SLCO1B3, Sntg2,
Snx24, Sox4, Sp8, Stxbp3, Syk, Syt10, Syt6, Tab1, Tbx2, Tbx21, Tbx6, Tgfbr1, Th, Tle2, Tmem168, Tmem229a, Tmem40, Tnfaip8, Tnfrsf19, TP53BP2, Trdn, Trem2, Trh, Trp53inp1, Tspan15,
Tspan32, Tspan4, Txnrd3, Uba7, Ube2e3, Vamp7, Vasp, Vipr2, Vsig2, Vwa1, Wdhd1, Wiz, Wnt3, Xrcc3, Yes1, Zbtb40, Zbtb7c, Zdhhc18, Zfp407, Zfp488, Zfp516, Zfp82, Zkscan5, ZNF688, ZNF799,
Zscan12

Down-regulated or lower (300):
Ttyh2, Galnt9, Skp1, Cer1, Ndufb8, Gng11, Smap2, Itfg1, Sgk1, Slc72a1, Nae1, Adgrl2, Tubb2a, Nop56, Zdhhc20, Eef2, Endod1, Abca3, Tafa5, Mus81, Tcea2, Pex5l, Arrdc3, Hspbp1, Eif4g3,
Otx2, Klf7, Abca2, Sucla2, Mib2, Npdc1, Dusp26, Sez6l2, Tomm34, Cox7a2l, ZNF358, Slc6a15, Stmn3, Mcrip2, Pafah1b1, Edf1, Idh3g, Acsl3, Atmin, Eml2, Nefl, Armc9, Gnas, Dop1b, Pgm2l1,
Acsl1, Prepl, Hgsnat, Herc2, Aurka, Nova1, Psma6, Ndufs8, Spryd3, Picalm, Gnpat, Suclg1, Nckap1, Atp6v1d, Nudt11, Fads3, Mcam, Hspa4l, Guk1, Snx3, Ephb2, Donson, Ephb6, Cdh7, Tspan7,
Vps41, Psmb1, Atp8a2, Slc25a11, Gps1, Abhd14b, Tmx2, Pdcl3, Bin1, P4hb, Ola1, Klc2, Bcap31, Megf8, Timm8b, Npas1, Rnf130, Ran, Rbms3, Chl1, Kndc1, Kifc2, Anln, Lmtk3, Scn4b,
Sgtb, Rab9b, Chrna4, Pttg1, Rpl27a, Rpl8, Slc35h1, Ltn1, Stmn4, Ndufa2, Sin3b, Adam15, RPS4Y1, Ptpn5, Ssbp3, Cnr1, Ranbp1, Agrn, Idh3b, Mapk8ip1, Hdac3, Vdac3, Ddx39a, Nap1l2, Magee1,
Ptprcap, Tcf25, Pnkd, Apbb1ip, Bend6, Chid1, Wnt9a, Tor1aip2, Atg4b, Isca1, Adgrl3, Hmx3, Trim32, Maea, Specc1, Tagln3, Rph3a, Flot2, Reep5, Ncaph2, Gas1, Ids, Akap6, Ephb1, Usp14,
Uhmk1, Rad21, Ina, Mrpl35, Gmfb, Nol12, Ece2, Stim1, Enpp5, Sncb, Trpc4ap, Tppp3, Kazn, Akr7a5, Resp18, Arhgef15, Tnfrsf21, Haghl, Mapk9, Rps6, Sumo1, Alg2, Tprg1l, Rps11, Aff3,
Rab24, Kif5c, Rnf208, Rps16, Adam23, Sdf2, Mfsd6, Atp13a2, LOC100129361, Rab6b, Usp9x, Ogfod1, Hpca, Gabarap, Gsk3b, Phyhip, Lag3, Ndufv2, Ddx39b, Gabbr2, Csrp1, Armcx1, Cd99l2, Hspd1, Flnb,
Slain1, Frmd5, E2f6, Etfa, Dbnl, Uchl1, Omg, Rpl26, Ccdc136, Hspb7, Mpp1, Agpat4, Slit2, Rragb, Dvl1, Rpl37a, Stoml2, Dync1li2, Pcsk1n, Tm2d3, Trim3, St8sia3, Rpl10, Smarca2, Tro,
Tspan6, Tmeff1, Esd, Klhdc10, Oprl1, Nsg1, Actr3, Cyfip2, Cacna2d3, Sri, Lonp2, Zdbf2, Vat1l, Sfn, Snap47, Rnf112, Stx16, Ndufa12, Six3, Rps8, ZNF483, FAM127C, Psmc2, Fzr1, Rps23,
Htr2c, Pglyrp1, Map4k2, Atp5if1, Pink1, Spock1, G3bp2, Fam135b, Ankrd24, H2az1, Rps24, Mrfap1, Gas6, Kidins220, Slc30a9, Rad51, Gpr37, Vti1b, Mrps15, Ubfd1, Rpl6, Hsph1, Ndufa6, Acta1, Gng3,
Kcnab1, Cmtm4, Htr1b, Sult4a1, Grin3a, Ubr4, Usp33, Ecel1, Hdac8, Rps7, Alcam, Dip2a, Hdlbp, P4htm, Syt2, Sst, Chga, Rpl19, Rp9, Nmnat2, Ssr1, Apbb1, Sema4f, Mycbp2, Epha8
